Relations of Homo sapiens SALL2 in MSigDB transcription factor motif sets, through Pathway Commons

SALL2 has its expression controlled by BPTF; GATA6; IRF1; LEF1; MECOM; MIF; NR1H3; NR3C1; OR5I1; RFX1; RXRB; TEF.